alveolitis
Mus musculus, Mouse Genome Informatics, Mammalian Phenotype annotations of single-gene genotypes

inflammation of the small sac-like dilations of the distal airspace of the lung; acute pulmonary alveolitis involves exudate into the pulmonary alveoli and impaired gas exchange

Identifier: MP:0010922
Synonyms: alveolar inflammation; alveolus inflammation
Parent terms: is a lung inflammation

Genes whose perturbation gives this phenotype (6):
- Wwtr1 (WW domain containing transcription regulator 1): Wwtr1<tm1Hku>/Wwtr1<tm1Hku> PMID:19498055
- Lyst (lysosomal trafficking regulator): Lyst<bg>/Lyst<bg> PMID:15743322
- Akna (AT-hook transcription factor): Akna<tm1Mak>/Akna<tm1Mak> PMID:21606955
- Fbn1 (fibrillin 1): Fbn1<Tsk>/Fbn1<+> PMID:6562869
- Hps1 (HPS1, biogenesis of lysosomal organelles complex 3 subunit 1): Hps1<ep>/Hps1<ep> PMID:15743322
- Spta1 (spectrin alpha, erythrocytic 1): Spta1<sph-ha>/Spta1<sph-ha> PMID:8355480
